# AICDA

Organism: Homo sapiens
Source: miEAA, miRTarBase mature

microRNAs (7):
- hsa-miR-7110-3p
- hsa-miR-4768-5p
- hsa-miR-6817-3p
- hsa-miR-6833-3p
- hsa-miR-6873-3p
- hsa-miR-4753-3p
- hsa-miR-6809-3p
